ZNF513 (zinc finger protein 513)
Homo sapiens, ChEA3 tissue library, lung

Content: genes co-expressed with the factor in samples of this tissue

Co-expressed genes (300):
MOGS, PTOV1, AKT1, DGKQ, ATXN7L3, SDF4, LMF2, USP19, LZTS2, SCYL1, SBF1, AKAP17A, RBM10, WDR6, RUSF1, TESK1, LDB1, EXOC7, ZBTB22, RHBDF1, AGAP3, P4HB, ANAPC2, LEMD2, FAAP100,
SLC38A10, SCAP, UBA1, PLEKHM2, AKAP8L, ABHD12, KLHL17, PHC2, ESRRA, ARFGAP1, CCAR2, SLC39A7, PGAP6, TNFRSF10B, TRAF4, SMARCD2, SLC75A1, CSNK1D, SEC24C, PCED1A, KDM5C, QARS, ABL1, TRMT2A, ENTPD6,
SHB, FBXO10, ACAP3, ZDHHC8, RFNG, ULK3, TMEM94, CSNK1G2, ZBTB7B, SELENOO, ZBTB17, SEC61A1, DVL1, TLE5, NPEPL1, RBM15B, TP53I13, MIB2, ATF4, ZNF512B, MTSS2, INPPL1, SCNN1D, MTCH1, DMPK,
MAPK8IP3, CIC, POFUT2, RXRB, TMEM129, SH3GL1P3, GMEB2, TMEM214, UBE2Z, NCKAP5L, SH3GLB2, OGFR, SLC39A13, GORASP1, PPP1R12C, WDR45B, CDK16, SURF4, EML3, MAN1B1, STK11, GANAB, CUL7, ZNF768, PFKL,
DDOST, SGSH, CPSF1, NECTIN2, KHNYN, DVL3, UBXN6, HS6ST1, MTA2, TMEM115, GIT1, GRK2, DTX3, ARHGDIA, GTPBP6, TFE3, HDAC10, APH1A, CEP170B, ZNF598, STRN4, RP11-343C2.11, CMTR1, LZTR1, TRABD,
PHRF1, SREBF2, PIP4P1, MAPKAPK2, BAG6, PPP2R5B, RNPEP, TRIM3, GRINA, SPINDOC, MEN1, NAB2, CTBP1, SCRIB, VPS4A, DLG4, SLC26A6, RAB11FIP3, SCRN2, DPP7, TATDN2, SEC13, CUEDC1, DENND4B, GPS1,
RHBDL1, SNTA1, FBXL19, MAP7D1, DGCR2, PATZ1, AEN, GLI4, KAT2A, PI4KA, ZBTB48, ECE1, INPP5E, AP2A1, GNB2, ERF, ZFYVE27, ARFIP2, ELK1, ACIN1, ZNF316, FAM219B, TBC1D16, IP6K1, TRIM26,
TBC1D9B, PPP6R2, CAPN15, MATCAP1, PAF1, KIFC2, PIP4K2B, SEC16A, VPS37D, STK25, EDC4, CNOT12, SLC35B2, RHPN1, RHOT2, HIRA, CHPF2, BTBD2, CLCN7, USP35, CENPB, HECTD3, ZNF692, TEAD2, BMP1,
SLC25A29, RAI1, ZNF777, UBE2Q1, TBKBP1, NELFB, LRP10, FKBP8, SZRD1, DUS1L, FHIP2B, PCNX3, MUS81, TELO2, ACADVL, RNF40, ZFTRAF1, C15orf62, NIBAN2, UBTD1, CYTH2, RSAD1, SLC26A11, RTL6, VPS18,
CPSF7, PCBP4, DHX38, RIC8A, SAP25, MICAL1, SPATA20, P4HTM, TEAD3, CTB-50L17.10, TCIRG1, LRRC8A, GNB1, SLC16A3, PIGQ, BRD2, GPAA1, NOXA1, REPIN1, SYMPK, MARCKSL1, CLK2, HNRNPL, ZNF335, RAF1,
RAB35, GBA2, KLC2, CIZ1, SH2B1, CD2BP2, AP3D1, HACL2, PLXNB2, PHLDA1, LSM14B, ENGASE, RALGDS, DYRK1B, GNL1, RP11-274B21.4, SUPT6H, BBC3, WASH2P, IDUA, TAF6L, TSPAN17, BTBD6, SLC25A28, TAF1C,
BRPF1, ZNF703, NAXD, MLLT1, FBRS, KCNF1, RAB11FIP5, ENTPD4, MAPRE3, ZNF205, COPG1, ARVCF, PLXNA1, SLC25A22, MAP3K11, RING1, TSC2, SRF, NFE2L1, SCAF1, PYCR1, FGFRL1, UBQLN4, GBF1, EEF1G
